Gene list: Tramadol
Species: Homo sapiens
Database: Harmonizome dataset HMDB Metabolites of Enzymes
Link: http://www.hmdb.ca/metabolites/HMDB14339
Set type: metabolite
Association: protein-metabolite associations by manual literature curation
Measurement: association by literature curation

Genes (11):
SLC6A4, SLC6A2, OPRM1, HTR2C, CHRM3, OPRK1, GRIN3A, CYP2B6, CYP3A4, CYP2D6, OPRD1
